Regulator (lncRNA or gene): POU3F3 (POU class 3 homeobox 3)
Species: Homo sapiens
Database: LncTarD

Positively regulated targets (3):
- TGFB1 (transforming growth factor beta 1): Nasopharynx carcinoma, cell migration(+);cell invasion(+); PMID 30602452
- FOXD1 (forkhead box D1): Cervical cancer, ceRNA(miR-127-5p), cell proliferation(+);cell invasion(+); PMID 31252264
- DALIR (DNMT1-associated long intergenic non-coding RNA): Neuroblastoma, transcriptional regulation, cell differentiation(-); PMID 25415054
